Nasopharyngeal carcinoma
Homo sapiens, Enrichr library Rare Diseases GeneRIF ARCHS4 Predictions

Set type: genes associated with a disease
Resource: https://www.ncbi.nlm.nih.gov/gene/about-generif

Genes (200):
ABCC1, ACTN1, ACTN4, ACTR2, ACTR3, ADAR, ADORA2A, AMPD3, ANAPC2, ANKRD52, ANXA11, AP5B1, AP5Z1, APH1A, ARAP1, ARHGEF11, ARHGEF18, ARHGEF2, B4GALT5, BAX, BCL3, CAPN2, CAPNS1, CAPZB, CCDC71,
CCR5, CD274, CD40, CEBPB, CHMP4B, CHPF2, CLCF1, CMTR1, CRTC2, CSK, CSNK1G2, CTDSP1, CTSZ, CYTH1, DCAF15, DHX58, DNM2, DUSP5, EFHD2, EHBP1L1, EHD1, EHD4, EIF4G1, ELF4, ELL,
EML3, ERF, FAM120A, FBRS, FLII, FLNA, FOSL2, FURIN, GAK, GANAB, GATAD2A, GNAI2, GNB2, GRAMD1A, GRINA, GRK6, GRN, HCK, HELZ2, HLA-A, HNRNPUL1, ICAM1, IER3, IGF2R, IL10RA,
IL4R, IRAK1, ISY1-RAB43, KDM2A, KDM5C, KHNYN, KLF13, KLF16, LAMP1, LASP1, LILRB2, LITAF, LMNA, LRP10, LRRC59, MAN2B1, MAP2K3, MAPKAPK2, MBD2, MCL1, METRNL, MGAT1, MMP14, MOGS, MSC,
MSN, MVP, MYH9, MYO1E, MYO1G, MYO9B, MYOF, NFKB1, NFKB2, NFKBIE, NIBAN2, NINJ1, NLRC5, NUCB1, OGFR, PACSIN2, PARP10, PFKFB3, PHRF1, PI4K2B, PIK3R5, PIM3, PKM, PLAUR, PLEKHM2,
PLEKHO2, PML, PNPLA6, PPARD, PPP1R18, PPP6R1, PRKCD, PTBP1, PTPN1, PXN, RAB35, RAB5C, RAPGEF1, RELB, REXO1, RIPK1, RNF19B, RNH1, RPS6KA1, RPS6KA4, S100A11, SART1, SBNO2, SDF4, SEC61A1,
SEPTIN9, SH3BP1, SLAMF7, SLC15A3, SLC16A3, SOCS3, SPHK1, SPSB1, SQOR, SRC, STAT6, STK40, SUN2, SUPT6H, SZRD1, TAP1, TBC1D2B, TCIRG1, TFE3, TGFB1, TICAM1, TLN1, TMEM127, TMEM259, TNFAIP2,
TNFRSF14, TNFRSF1A, TNFRSF1B, TNFSF9, TNIP1, TPM4, TRAF1, TRAF3, TRAPPC10, TRIM25, TRIP10, TYK2, TYMP, U2AF2, UBE2Z, UNC93B1, UPF1, VASP, WDR1, WDR81, XAB2, ZC3H12A, ZDHHC5, ZNFX1, ZYX
